Organism: Homo sapiens
Source: Enrichr library BioPlex 2017
Set type: proteins that physically interact with the named protein or belong to its complex
Resource: http://bioplex.hms.harvard.edu/

Genes (16):
CDC50A, CHRND, SPCS3, SPCS1, FUNDC2, FBXL14, SPCS2, APOM, ADAM30, HTR3C, ALPL, ADGRG5, GABRA3, GHDC, GGT7, TOMM22

Gene list: SEC11C
